Organism: Mus musculus
Source: miEAA, miRWalk GO mature

microRNAs (11):
mmu-miR-181a-5p, mmu-miR-9-5p, mmu-miR-15a-5p, mmu-miR-301b-3p, mmu-miR-7b-5p, mmu-miR-146a-5p, mmu-miR-340-5p, mmu-miR-149-5p, mmu-miR-124-3p, mmu-miR-136-5p, mmu-miR-190a-5p

microRNA set: GO0050852 t cell receptor signaling pathway
